GeneRIF Biological Term Annotations
Organism: Homo sapiens
Source: Harmonizome
Statements describing functions of genes distilled from biomedical publications

CERT1, FILIP1L, NEBL, TGFB1 (myofibril; The contractile element of skeletal and cardiac muscle; a long, highly organized bundle of actin, myosin, and other proteins that contracts by a sliding filament mechanism. (Gene Ontology, GO_0030016))
LAMC1, NID1, NID2 (skinorganotypic)
CADM1, MAL, MIR124-1, MIR124-2, MIR124-3, MIR9-3 (mir1242)
IFNB1, WNK1 (systemspecific)
BAX, BCL2, EGFR (egfrcdna)
NPC1, NPC2 (membraneimpermeable)
EGFR, RAC1, VAV2 (egfrvav2rac1)
EGFR, PIKFYVE, SHKBP1 (egfrcontaining)
NAIP, NLRC4 (hipaf)
BUB1B, CDC20, MAD2L1 (cdc20enabling)
AP5M1, FASLG, GRB2, IFNAR1 (adaptin)
ADD1, CLCNKB, PRKG1 (saltsensitivity)
IL2, RNLS (ageatdiagnosisonset)
NOTCH3, WT1 (oxidesoluble)
HSPA4, STMN1 (mkn7; Well differentiated human gastric adenocarcinoma cell line. (Experimental Factor Ontology, EFO_0002895))
PPP3CA, PPP3CB, PRDX2, PRDX3, PTPN1, TARDBP (oxidationinduced)
GHRH, GHRHR, GHRL, GNAS, GNRHR (hormonereleasing)
PROC, TLR9 (meningococcemia)
KPNA1, STAT1, STAT2 (argininelysinerich)
CST1, CST2 (cst2)
OPA1, POLG2 (polg2)
AXIN2, CDC20 (cdc20mediated)
KLRK1, NCR1 (braininfiltrating)
BST2, IL27 (b18r)
MAPK1, MAPK3, PARP1, RELA, RPS6KA5, SIRT1 (csinduced)
SP1, TLR2 (demethylationdependent)
CXCL8, CXCR1, CXCR2 (sitei)
HS6ST1, HS6ST2 (localizationshs6sts)
FMR1, TDRKH (arginineglycinerich)
IRF6, PEX10 (c2tc)
